# PMC7354281-403 2019 2000 MOESM2 ESM.xlsx-up-regulated genes-Gene Names

Organism: Homo sapiens
Source: Enrichr library Rummagene signatures
Set type: gene sets mined from supplementary tables of open-access papers
Resource: https://rummagene.com/

Labelled up (544):
ABCA4, ABCB6, ABRAXAS1, ACCS, ACOT11, ACOT4, ACY3, ACYP2, ADAMDEC1, ADAMTS12, ADAP1, ADCK5, ADCYAP1, ADGRA2, ADHFE1, AGAP1, AGBL3, AGTRAP, AKR1C1, AKR1C2, AKR1C3, AKR1C4, AKR7A2, AKR7A3, AKR7L,
AKTIP, ALDH1B1, ALKBH6, ALPK1, AMACR, AMOTL2, AMPD3, AMPH, AMY1A, AMY1B, AMY1C, AMY2A, AMY2B, AMZ1, ANO2, ANO9, ARHGAP18, ARHGAP23, ARHGAP33, ARHGEF26, ARHGEF40, ARL10, ASB3, ASB9, ASGR2,
ASPA, ASTL, ATG4A, ATP1A3, ATP6V1E2, ATP8B3, AUH, AVPI1, B3GNT9, BATF2, BBS2, BCL7B, BIK, BMAL1, BMI1, BMP5, BORA, C2CD5, C4A, C4B, C4B_2, CAB39L, CAMK2N2, CAPN9, CASKIN2,
CASS4, CASTOR1, CATSPER2, CAVIN1, CBY2, CCDC184, CCDC33, CCDC42, CCDC78, CCL18, CCL25, CCL3, CCL3L1, CCL3L3, CD79B, CDH17, CDK5, CENPA, CFAP206, CFAP45, CHRNB2, CHST14, CHST5, CHST6, CHURC1-FNTB,
CITED1, CLCN2, CLIC5, CLYBL, CMTM8, CNKSR1, CNMD, CNRIP1, COL19A1, COL9A3, COMMD3-BMI1, COXFA4L2, CPA2, CPEB3, CPLANE2, CRABP2, CRHR2, CRISPLD2, CROT, CSTA, CTSO, CTSS, CXCL1, CXCL10, CXCL2,
CXCL3, CXCL9, CYP4F22, CYSLTR2, CYSRT1, DAB1, DACT3, DAPK2, DCLK1, DDI2, DDIT4L, DDR1, DDX43, DEPDC1, DISP1, DLG2, DLK2, DLL1, DLL4, DNAAF3, DNAAF8, DNAH8, DOC2A, DRD4, EBI3,
EDIL3, EFHD1, EFNB1, EGF, EHD3, ELF3, ENPP2, EPHA2, EPPK1, ERRFI1, ESAM, EVA1C, FAM124B, FAM186B, FAM228B, FAM25A, FAM25C, FAM25G, FANCD2OS, FBXL2, FBXO39, FBXO43, FCGR2A, FCN1, FCN2,
FCRLB, FFAR2, FGF12, FHAD1, FHDC1, FLT1, FMC1, FMC1-LUC7L2, FNDC11, FNTB, FPGT-TNNI3K, FRMPD1, FSD2, FXYD2, FZD2, GAL3ST4, GBGT1, GDPD3, GFI1B, GGACT, GHRL, GIMAP7, GIPC2, GIPR, GJC2,
GP1BA, GPC3, GPD1, GPNMB, GPR155, GPR179, GPR35, GPR75-ASB3, GSAP, GSTZ1, GZMM, H2AC18, H2AC19, H2BC11, H3C13, H3C14, H3C15, HACL2, HAL, HCAR1, HCFC1R1, HEYL, HHIP, HMGCLL1, HMX2,
HOXB13, HSF1, HSPA2, HTR1D, ICA1, IDH3G, IDS, IER3, IER3IP1, IFT46, IGLON5, IGSF10, IL12A, IL23R, IL6R, IRAG1, IRX4, JMJD7-PLA2G4B, JPH4, KALRN, KANSL1L, KCNC3, KIFC1, KIR2DL1, KIR2DL2,
KIR2DL3, KIR2DL4, KIR2DL5A, KIR2DL5B, KIR2DP1, KIR2DS1, KIR2DS2, KIR2DS3, KIR2DS4, KIR2DS5, KIR3DL1, KIR3DL2, KIR3DL3, KIR3DP1, KIR3DS1, KLB, KLHL30, KLRG1, KPNA2, KRT13, KYAT1, L1CAM, LATS2, LEKR1, LETM2,
LFNG, LMTK3, LNP1, LONRF1, LOXL3, LRG1, LRIG3, LRIT3, LRRCC1, LY9, LYPD3, M1AP, MAB21L3, MAGEH1, MAGI3, MDGA2, MEFV, MEGF11, METTL27, MLANA, MROH7, MROH8, MSANTD1, MSS51, MST1,
MST1L, MUC19, MUC20, MYLK4, MYO15A, MYO16, MYOF, NGEF, NHLRC2, NHLRC4, NIPAL1, NIPAL2, NIPSNAP3A, NIPSNAP3B, NLRP2, NLRP7, NOD1, NOTCH3, NPTX2, NRIP2, NSMCE2, NTNG1, NUDCD1, NUTM2A, NUTM2B,
NUTM2D, NUTM2E, NUTM2F, NUTM2G, NWD1, NXT2, OCM, OCM2, OSBPL5, OSGEPL1, OSMR, PAQR4, PCBP3, PDE1B, PDE8B, PDGFB, PDZK1, PDZK1P1, PELI3, PFKFB3, PGAP1, PGLYRP4, PIF1, PIGBOS1, PIWIL4,
PLA2G4B, PLAAT5, PLBD2, PLCD1, PLCH2, PLD2, PLEKHG3, PLEKHH2, PLPPR4, PLXNB1, POGLUT2, POMK, POPDC2, PPIC, PPP4R4, PRAF2, PRDM8, PRICKLE4, PRKAB2, PRPH2, PRR19, PRR5, PRSS57, PSD, PSD3,
PSTPIP1, PTGES3L, PTPDC1, PUS10, QTMAN, R3HDML, RAET1E, RAET1G, RAET1L, RARRES2, RASA4, RASA4B, RASAL1, RASGRP4, RASSF4, RBPMS, RCAN2, RCVRN, RET, RFTN2, RFX8, RGS5, RHBDF2, RHBDL1, RHO,
RHOV, RIPPLY3, RNF39, ROR1, RORC, RPRM, RSPH9, RTBDN, RUMY1, RUMY2, RUMY3, RUMY4, RUNDC3B, S100A14, SAG, SAPCD1, SAXO2, SCG5, SCIMP, SCN3B, SCN4B, SCNN1A, SCRT1, SEC14L4, SEMA4C,
SGCZ, SH2B2, SHTN1, SIAH3, SIDT1, SIRT4, SKOR1, SLA2, SLC11A1, SLC12A5, SLC12A9, SLC13A3, SLC22A4, SLC25A51, SLC25A52, SLC27A3, SLC28A3, SLC31A2, SLC35E4, SLC35G3, SLC35G4, SLC35G5, SLC35G6, SLC38A5, SLC39A11,
SLC3A1, SLC5A11, SLC5A5, SNAPIN, SNPH, SNTB1, SORBS1, SPAG4, SPATA6, SPTBN5, SRCIN1, ST6GALNAC5, ST8SIA1, STAP1, STAT4, STIMATE, STON1, STON1-GTF2A1L, STXBP5L, SULT1C2, SUSD1, SUSD2, SUSD4, SVEP1, SYNGR3,
TAPBPL, TASL, TBC1D32, TCF24, TEAD1, TEDDM1, TEKTIP1, TFPI2, TGM1, TGM5, THEM4, THSD4, TIGIT, TIMM8A, TIMP3, TINAGL1, TIPE2, TLCD4, TMEM143, TMEM191B, TMEM191C, TMEM204, TMEM220, TMEM265, TMEM86B,
TMEM88, TMEM91, TMEM92, TMPRSS4, TNNI3K, TPBG, TPH1, TRIM34, TRIM50, TRPC5OS, TSLP, TSPOAP1, TTC21A, TTC32, TTC36, TTC39B, TTC8, TTLL1, TTYH2, TUBA4A, TUBA8, TUBB1, TUBGCP5, TYW2, UBA7,
UBL4A, UGT8, USHBP1, VCAN, VMO1, VWDE, WDR44, XYLB, YPEL1, ZBTB37, ZFP42, ZFR2, ZNF185, ZNF235, ZNF438, ZNF488, ZNF839, ZNF878, ZNF880

Study: PMC7354281
